Organism: Mus musculus
Source: miEAA, miRTarBase mature

microRNAs (5):
mmu-miR-129-1-3p, mmu-miR-129-2-3p, mmu-miR-1896, mmu-miR-3089-5p, mmu-miR-383-5p

microRNA set: 9230110C19Rik
